Organism: Homo sapiens
Source: PTMsigDB
Category: NetPath pathway sites

Proteins with sites that go up (18):
- AKT1 (AKT serine/threonine kinase 1): S473 up
- CBL (Cbl proto-oncogene): Y731 up
- ESR1 (estrogen receptor 1): S118 up; S167 up
- JAK2 (Janus kinase 2): Y1008 up
- MAP2K1 (mitogen-activated protein kinase kinase 1): S218 up; S222 up
- MAP2K2 (mitogen-activated protein kinase kinase 2): S222 up; S226 up
- MAPK1 (mitogen-activated protein kinase 1): T185 up; Y187 up
- MAPK14 (mitogen-activated protein kinase 14): T180 up; Y182 up
- MAPK3 (mitogen-activated protein kinase 3): T202 up; Y204 up
- MAPK8 (mitogen-activated protein kinase 8): T183 up; Y185 up
- NFKBIA (NFKB inhibitor alpha): S32 up; S36 up
- PAK1 (p21 (RAC1) activated kinase 1): Y153 up; Y201 up; Y285 up
- PRLR (prolactin receptor): S349 up
- RB1 (RB transcriptional corepressor 1): S780 up
- STAT1 (signal transducer and activator of transcription 1): S727 up; Y701 up
- STAT3 (signal transducer and activator of transcription 3): Y705 up
- STAT5A (signal transducer and activator of transcription 5A): Y694 up
- STAT5B (signal transducer and activator of transcription 5B): Y699 up

Signature: OXYTOCIN PATHWAY
